Factor: Raly (hnRNP-associated with lethal yellow)
Species: Mus musculus
Database: ChIP-Atlas target genes
Method: ChIP-seq peaks within 5 kb of the transcription start site, averaged over public experiments; at most 1,000 genes are listed

Genes ranked by mean peak score (56):
Asmt, Cldn34d, Brox, Aida, Tmem125, Cdh12, Oasl1, Tcstv3, Csf2ra, Kpna1, Lypd11, Il31ra, Copz1, Mtrnr2l7, Polg2, Zfp660, Lima1, Clcn4, Bgn, Rp2, Cbr3, Ube2a, Or4a15, Mfap2, Nras,
Or13d1, Ubc, Slc25a36, Snx14, Pygo2, Esp38, Actb, Tmem150c, Or5g27, 4933405O20Rik, Crebzf, Zcchc3, 6820408C15Rik, Zbtb3, Vmn1r61, Trappc3l, Prp2, Pramel25, Polr2g, Chek1, Nemf, Ifna13, Pde11a, Grip1, Defb1,
Abcc9, Tmem115, Epn1, Taf12, Npm3, Psen1
